Organism: Drosophila melanogaster
Source: Alliance of Genome Resources curated wild-type expression

Genes expressed here (1):
- CG3330 (uncharacterized protein): (spermatogenesis, RNA in situ) PMID:17360778; (adult stage, RNA in situ) PMID:17360778

Structure: early-mid elongation-stage spermatid
An elongating spermatid, 200-500 micrometers in length and in which nuclear shaping has begun. The two parts of the mitochondrial derivative become unequal in size.
Identifier: FBbt:00057000
Parent terms: is a elongation stage spermatid
